Compound: Ceritinib
Species: Homo sapiens
Database: DSigDB
Evidence: kinase inhibitor profiling, FDA panel

Targets (14):
- ALK (ALK receptor tyrosine kinase): IC50 0.0002 uM
- AURKA (aurora kinase A): IC50 0.66 uM
- EGFR (epidermal growth factor receptor): IC50 0.9 uM
- FGFR2 (fibroblast growth factor receptor 2): IC50 0.26 uM
- FGFR3 (fibroblast growth factor receptor 3): IC50 0.43 uM
- FGFR4 (fibroblast growth factor receptor 4): IC50 0.95 uM
- FLT3 (fms related receptor tyrosine kinase 3): IC50 0.06 uM
- IGF1R (insulin like growth factor 1 receptor): IC50 0.008 uM
- INSR (insulin receptor): IC50 0.007 uM
- JAK2 (Janus kinase 2): IC50 0.61 uM
- LCK (LCK proto-oncogene, Src family tyrosine kinase): IC50 0.56 uM
- LYN (LYN proto-oncogene, Src family tyrosine kinase): IC50 0.84 uM
- RET (ret proto-oncogene): IC50 0.4 uM
- TSSK3 (testis specific serine kinase 3): IC50 0.023 uM
